# Activation of PPARGC1A (PGC-1alpha) by phosphorylation

Organism: Homo sapiens
Source: miEAA, miRPathDB Reactome mature

microRNAs (7):
hsa-miR-200a-3p, hsa-miR-3064-3p, hsa-miR-4715-3p, hsa-miR-4729, hsa-miR-5696, hsa-miR-579-3p, hsa-miR-664b-3p
